Disease: hypercalcemia
Species: Xenopus tropicalis
Database: Alliance of Genome Resources disease annotations
Description: Abnormally high level of calcium in the blood.
Identifier: DOID:12678
Synonyms: hypercalcemia disease; hypercalcemias; Milk Alkali Syndrome
Parent terms: is a calcium metabolism disease; is a Water-Electrolyte Imbalance
Child terms with annotated genes: familial hypocalciuric hypercalcemia (2); SHORT syndrome (1); Infantile Hypercalcemia (1)
Evidence codes: IEA electronic annotation

Associated genes (4):
- casr (calcium-sensing receptor): implicated via orthology, IEA based on CASR (Hsa)
- LOC116408818 (parathyroid hormone 4-like): implicated via orthology, IEA based on Pth (Rno)
- pth1r (parathyroid hormone 1 receptor): implicated via orthology, IEA based on Pth1r (Rno)
- trmt5 (tRNA methyltransferase 5): implicated via orthology, IEA based on TRM5 (Sce)

Further genes annotated to more specific terms (3):
- ap2s1 (adaptor related protein complex 2 subunit sigma 1)
- cyp24a1 (cytochrome P450 family 24 subfamily A member 1)
- pik3r1 (phosphoinositide-3-kinase regulatory subunit 1)
